Gene list: Craniosynostosis-microretrognathia-severe intellectual disability syndrome ORPHA:565858
Species: Homo sapiens
Database: Enrichr library Orphanet Augmented 2021
Set type: genes associated with a disease
Resource: http://www.orphadata.org/

Genes (101):
- TBL1XR1 (TBL1X/Y related 1)
- MAP2 (microtubule associated protein 2)
- TRIM23 (tripartite motif containing 23)
- ATRX (ATRX chromatin remodeler)
- KCNS2 (potassium voltage-gated channel modifier subfamily S member 2)
- ANKS1B (ankyrin repeat and sterile alpha motif domain containing 1B)
- CCDC149 (coiled-coil domain containing 149)
- CALM1 (calmodulin 1)
- STEAP2 (STEAP2 metalloreductase)
- PURA (purine rich element binding protein A)
- CARTPT (CART prepropeptide)
- ZNF148 (zinc finger protein 148)
- LUZP2 (leucine zipper protein 2)
- CDK19 (cyclin dependent kinase 19)
- SCAMP1 (secretory carrier membrane protein 1)
- BUD13P1 (BUD13 homolog pseudogene 1)
- IL1RAPL1 (interleukin 1 receptor accessory protein like 1)
- DNM3 (dynamin 3)
- RAB6C (RAB6C, member RAS oncogene family)
- TCEAL6 (transcription elongation factor A like 6)
- SYT4 (synaptotagmin 4)
- APC (APC regulator of Wnt signaling pathway)
- ZBTB41 (zinc finger and BTB domain containing 41)
- GOLM2 (golgi membrane protein 2)
- RNF141 (ring finger protein 141)
- VSTM2A (V-set and transmembrane domain containing 2A)
- BMPR1B (bone morphogenetic protein receptor type 1B)
- PPP2R2C (protein phosphatase 2 regulatory subunit Bgamma)
- FBXL17 (F-box and leucine rich repeat protein 17)
- FOXO3 (forkhead box O3)
- BMPR2 (bone morphogenetic protein receptor type 2)
- CCK (cholecystokinin)
- NEGR1 (neuronal growth regulator 1)
- ZYG11B (zyg-11 family member B, cell cycle regulator)
- SECISBP2L (SECIS binding protein 2 like)
- ZNF25 (zinc finger protein 25)
- KCNJ9 (potassium inwardly rectifying channel subfamily J member 9)
- OGFRL1 (opioid growth factor receptor like 1)
- SLC24A2 (solute carrier family 24 member 2)
- KCNAB1 (potassium voltage-gated channel subfamily A regulatory beta subunit 1)
- AKAP11 (A-kinase anchoring protein 11)
- KCNIP4 (potassium voltage-gated channel interacting protein 4)
- SRPK2 (SRSF protein kinase 2)
- SYT1 (synaptotagmin 1)
- TTLL7 (tubulin tyrosine ligase like 7)
- CREG2 (cellular repressor of E1A stimulated genes 2)
- CHRM1 (cholinergic receptor muscarinic 1)
- TMEFF2 (transmembrane protein with EGF like and two follistatin like domains 2)
- REPS2 (RALBP1 associated Eps domain containing 2)
- ATP2B1 (ATPase plasma membrane Ca2+ transporting 1)
- KCND3 (potassium voltage-gated channel subfamily D member 3)
- NEUROD6 (neuronal differentiation 6)
- SLC30A4 (solute carrier family 30 member 4)
- KIF3A (kinesin family member 3A)
- RIMS1 (regulating synaptic membrane exocytosis 1)
- GABRA1 (gamma-aminobutyric acid type A receptor subunit alpha1)
- UBE2W (ubiquitin conjugating enzyme E2 W)
- NTSR2 (neurotensin receptor 2)
- TMOD2 (tropomodulin 2)
- DGKB (diacylglycerol kinase beta)
- FOLH1 (folate hydrolase 1)
- RIT2 (Ras like without CAAX 2)
- PPP3CB (protein phosphatase 3 catalytic subunit beta)
- ARB2A (ARB2 cotranscriptional regulator A)
- SLITRK4 (SLIT and NTRK like family member 4)
- CAMK2B (calcium/calmodulin dependent protein kinase II beta)
- OPALIN (oligodendrocytic myelin paranodal and inner loop protein)
- GRIK2 (glutamate ionotropic receptor kainate type subunit 2)
- LIPT1P1 (lipoyltransferase 1 pseudogene 1)
- APPBP2 (amyloid beta precursor protein binding protein 2)
- MIGA1 (mitoguardin 1)
- CCNG2 (cyclin G2)
- RNF11 (ring finger protein 11)
- PDP1 (pyruvate dehydrogenase phosphatase catalytic subunit 1)
- KCNC2 (potassium voltage-gated channel subfamily C member 2)
- HTR5A (5-hydroxytryptamine receptor 5A)
- PPP3CA (protein phosphatase 3 catalytic subunit alpha)
- GABRG2 (gamma-aminobutyric acid type A receptor subunit gamma2)
- PPFIA2 (PPFI scaffold protein A2)
- CYCSP8 (CYCS pseudogene 8)
- DNAJB14 (DnaJ heat shock protein family (Hsp40) member B14)
- HTR2A (5-hydroxytryptamine receptor 2A)
- PABPC1L2B (poly(A) binding protein cytoplasmic 1 like 2B)
- NCAM2 (neural cell adhesion molecule 2)
- PRUNE2 (prune homolog 2 with BCH domain)
- RB1CC1 (RB1 inducible coiled-coil 1)
- TSPYL1 (TSPY like 1)
- DMAC1P1 (DMAC1 pseudogene 1)
- SETD7 (SET domain containing 7, histone lysine methyltransferase)
- EPHA6 (EPH receptor A6)
- PRKACB (protein kinase cAMP-activated catalytic subunit beta)
- PLCB1 (phospholipase C beta 1)
- SCN2B (sodium voltage-gated channel beta subunit 2)
- MYO5A (myosin VA)
- OXR1 (oxidation resistance 1)
- PJA2 (praja ring finger ubiquitin ligase 2)
- CPEB3 (cytoplasmic polyadenylation element binding protein 3)
- RUFY2 (RUN and FYVE domain containing 2)
- BTBD8 (BTB domain containing 8)
- CEP126 (centrosomal protein 126)
- CAB39L (calcium binding protein 39 like)
